Module: M15.118 Gene transcription
Species: Homo sapiens
Database: BloodGen3 blood transcription modules
Module aggregate: A36
Method: co-expression across 16 blood transcriptome conditions

Genes (14):
H2AC25, VTI1B, ARF4, UBFD1, MBOAT2, DLEU1, MT1E, IFT52, MAX, ZNF23, UBE2H, PPME1, SPTA1, KLF3
